interleukin-13-mediated signaling pathway (GO:0035772)
Mus musculus, miEAA, GO Annotations indirect mature

microRNAs (4):
mmu-miR-3067-5p, mmu-miR-3470b, mmu-miR-582-3p, mmu-miR-692
